Organism: Homo sapiens
Source: Human Phenotype Ontology gene annotations

Genes with this phenotype in their diseases (12):
- CLMP (CXADR like cell adhesion molecule): Congenital short bowel syndrome (ORPHA:2301, very frequent)
- DOK7 (docking protein 7): Fetal akinesia deformation sequence (ORPHA:994, occasional)
- FLNA (filamin A): Congenital short bowel syndrome (ORPHA:2301, very frequent)
- GLDN (gliomedin): Fetal akinesia deformation sequence (ORPHA:994, occasional)
- KIF21A (kinesin family member 21A): Fetal akinesia deformation sequence (ORPHA:994, occasional)
- MAGEL2 (MAGE family member L2): Fetal akinesia deformation sequence (ORPHA:994, occasional)
- MUSK (muscle associated receptor tyrosine kinase): Fetal akinesia deformation sequence (ORPHA:994, occasional)
- MYOD1 (myogenic differentiation 1): Fetal akinesia deformation sequence (ORPHA:994, occasional)
- NUP88 (nucleoporin 88): Fetal akinesia deformation sequence (ORPHA:994, occasional)
- RAPSN (receptor associated protein of the synapse): Fetal akinesia deformation sequence (ORPHA:994, occasional)
- SLC18A3 (solute carrier family 18 member A3): Fetal akinesia deformation sequence (ORPHA:994, occasional)
- TUBA1A (tubulin alpha 1a): Fetal akinesia deformation sequence (ORPHA:994, occasional)

Further genes annotated to more specific terms (11):
ACTG2, AP1S1, FRYL, GATA6, GUCY2C, LMNA, LMOD1, MYH11, MYLK, SOX10, ZMPSTE24

Phenotype: Intestinal hypoplasia
Developmental hypoplasia of the intestine.
Identifier: HP:0005245
Synonyms: Hypoplastic intestines; Underdeveloped instestine
Parent terms: is a Abnormal intestine morphology
Child terms with annotated genes: Aplasia/Hypoplasia of the colon (11)
